PMC3766266-1476-4598-12-70-S2.xlsx-McArdleWilzén 34 Up-Gene ID
Homo sapiens, Enrichr library Rummagene signatures

Study: PMC3766266
Set type: gene sets mined from supplementary tables of open-access papers
Resource: https://rummagene.com/

Labelled up (940):
A2M, ABCA1, ABCA6, ABCA8, ABCB1, ABCD3, ABCG2, ABLIM3, ACAA1, ACACB, ACOT13, ACOT9, ACVR1, ADAM23, ADAM28, ADAMTS8, ADARB1, ADCY3, ADCYAP1, ADD3, ADGRA2, ADGRG6, ADGRL4, ADH1A, ADH1B,
ADH1C, ADRA2A, AHNAK, AHNAK2, AHR, AIF1, AK5, AKAP7, AKR1C1, AKR1C2, AKR1C3, AKR1C4, AKTIP, ALAD, ALDH1A1, ALDH1A3, ALDH3A2, ALDH9A1, ALDOC, ALOX5, ANGPTL7, ANK3, ANKRD27, ANKRD6, ANXA1,
ANXA11, ANXA2, ANXA2P2, ANXA3, ANXA4, ANXA5, ANXA7, AP1S2, AP3S1, APOD, APOL1, APOL2, APOL3, APOL4, APP, AQP1, ARFIP1, ARHGAP12, ARHGAP15, ARHGAP19, ARHGAP45, ARHGAP5, ARHGAP6, ARHGEF10, ARHGEF12,
ARHGEF6, ARL1, ARL4A, ARL6IP5, ARPC1B, ARPC5, ASPA, ASPH, ASTN2, ATOSB, ATP1A2, ATP1B2, ATP2B4, ATP6AP2, ATP6V0E1, ATP6V1E1, AVPI1, AXL, B2M, BACH1, BCAR3, BCL2L2, BHLHE41, BIRC3, BLNK,
BLOC1S1, BLVRB, BMAL1, BNIP3L, BPGM, BST2, C1R, C1RL, C1S, C3, C3AR1, CADM3, CALCA, CALHM2, CAP1, CAPN2, CAPN3, CAPN6, CAPNS1, CASKIN2, CASP1, CASP4, CASP5, CASP7, CAVIN1,
CAVIN3, CBX7, CCDC28A, CCL2, CCL5, CCND2, CCND3, CCPG1, CCR1, CD151, CD164, CD2AP, CD302, CD4, CD48, CD59, CD63, CD74, CD81, CD9, CD99, CDC50A, CDH1, CDH19, CEBPA,
CEBPD, CELF2, CFH, CFHR1, CFHR2, CFI, CHCHD7, CHL1, CHMP2B, CHPF, CHPT1, CHRDL1, CHST3, CIB1, CLEC3B, CLEC7A, CLIC4, CLIP1, CLN5, CLSTN1, CLU, CMPK1, CMTM6, CNP, CNPY2,
COBL, COL14A1, COL15A1, COL16A1, COL18A1, COL5A1, COL5A2, COL5A3, COL6A2, COL9A3, COMMD8, COPS7A, COPZ2, COQ10B, CORO2B, COTL1, COX7A1, CPNE3, CPQ, CREB3L2, CREBL2, CREM, CRH, CRISPLD2, CRY2,
CRYAB, CRYBG3, CRYL1, CSF1R, CSGALNACT2, CSRP1, CSTA, CTDSP1, CTDSPL, CTNNAL1, CTNND1, CTSA, CTSC, CTSH, CTSK, CTSO, CX3CR1, CXCL10, CXCL12, CYB5R1, CYB5R2, CYP1B1, DAAM2, DAB2, DAG1,
DCAF6, DCN, DDX60, DEGS1, DEPTOR, DHRS3, DISC1, DKK3, DMD, DNMBP, DOCK9, DPY19L1, DPYD, DRAM1, DST, DUSP22, DUSP3, DUSP6, DYNLT3, ECHDC2, ECM1, ECM2, EDNRB, EEIG1, EFCAB14,
EFEMP2, EFHD2, EFR3A, EGFR, EHBP1, EHD2, EHD4, ELAVL1, ELF1, ELK3, ELOVL5, EMC7, EMCN, EMP2, ENDOD1, ENG, EPB41L2, EPHA3, EPHX1, EPS15, EPS8, ERAP1, ERBB2, ERBB3, ERBIN,
ERF, ESYT1, EVC, EVI2B, EVI5, EXOSC10, EXT2, F13A1, F3, F8, FA2H, FADS3, FAM114A1, FAM120A, FAM3C, FAS, FAXDC2, FBLN2, FBLN5, FBN1, FBN2, FBXO2, FEM1C, FEZ2, FGF2,
FGL2, FLI1, FLII, FMO1, FMO2, FNDC3B, FOLR2, FOLR3, FOXO1, FST, FSTL1, FSTL3, FTH1, FXYD1, FXYD5, FYCO1, FZD1, GABARAPL1, GABARAPL3, GALNT10, GALNT2, GAS2L1, GAS7, GATM, GBE1,
GBP1, GBP2, GBP3, GCA, GCLM, GDPD5, GFRA3, GGT5, GHITM, GIMAP4, GIMAP5, GIMAP6, GLT8D2, GNG11, GNG12, GNS, GPC3, GPM6B, GPR137B, GPX3, GRAMD2B, GRB10, GSAP, GSN, GSTK1,
HABP4, HBEGF, HCFC1R1, HEBP2, HEPH, HERC6, HEY1, HLA-DMA, HLA-DMB, HLA-DQA1, HLA-DQA2, HLA-DQB1, HLA-DQB2, HLA-DRA, HLA-DRB1, HLA-DRB3, HLA-DRB4, HLA-DRB5, HMGCL, HNMT, HOXB7, HSDL2, HSPA12A, HSPB2, HSPG2,
HTATIP2, ICMT, ID3, IFI27, IFI27L1, IFI27L2, IFI35, IFI44L, IFIH1, IFIT1, IFIT1B, IFITM1, IFITM2, IFITM3, IFNGR1, IFNGR2, IGF1, IGFBP4, IGFBP5, IGFBP6, IGFBP7, IGSF1, IKBKB, IL10RA, IL10RB,
IL13RA1, IL15, IL1R1, IL1RAP, IL6ST, ILK, INPP5D, INSIG1, IQGAP2, IRF1, IRF2, IRF7, IRF8, IRF9, IRS1, ISCU, ISG15, ISG20, ISLR, ITGA4, ITGA6, ITGA7, ITGAM, ITGAV, ITGB1,
ITGB4, ITGB8, ITIH5, ITM2A, ITM2B, ITPK1, ITPKB, ITPR1, ITPR3, ITPRID2, ITSN1, ITSN2, JADE2, JAK1, KANK1, KANK2, KAT2B, KCNMB4, KCTD12, KCTD9, KDELR3, KIAA0513, KIF13B, KIF16B, KLF6,
KLF9, KLHL21, KRCC1, LAMA2, LAMA4, LAMB2, LAMC1, LAMP2, LARGE1, LASP1, LAT2, LDLR, LEF1, LEPR, LGALS1, LGALS3, LGI1, LHFPL6, LIMA1, LITAF, LMBRD1, LMCD1, LMNA, LMO2, LMTK1,
LPAR1, LPAR6, LPL, LPP, LRIG1, LRP10, LRRC17, LST1, LTBP4, LUM, LY75, LY75-CD302, LY86, LY96, LYST, MAF, MAL, MAN1C1, MAN2A1, MAN2A2, MAN2B2, MAP1A, MAP1LC3B, MAP1LC3B2, MAP3K11,
MAP4, MAPKAPK2, MARCHF2, MATN2, MBD2, MBNL1, MBP, MCAM, MCTP1, MCUR1, MDFIC, MEF2C, MEGF9, MEOX2, MEST, METRN, MFN2, MFNG, MFSD1, MIA, MICALL2, MICOS10-NBL1, MID1, MID1IP1, MNDA,
MOCS2, MON2, MORC4, MOSPD2, MOXD1, MPZ, MRPS28, MS4A4A, MS4A4E, MS4A6A, MS4A6E, MSN, MSR1, MSRA, MT1X, MT2A, MTARC2, MTCH1, MTR, MVP, MX1, MX2, MXRA8, MYL9, MYOF,
MYOT, NACC2, NAP1L2, NAV3, NBL1, NCAM1, NCOR2, NCSTN, NDEL1, NDP, NDRG2, NFATC1, NFE2L2, NGFR, NHERF1, NIBAN1, NID1, NID2, NLGN4X, NLGN4Y, NMI, NMRK1, NOTCH1, NOTCH2, NPC1,
NPC2, NPR2, NQO2, NR1H3, NR2F2, NR3C1, NR3C2, NR4A2, NRN1, NRXN1, NRXN3, OAS1, OAS2, OAT, OGN, OLFML1, OLFML2A, OLFML2B, OLFML3, OPTN, ORAI3, OSR2, OSTM1, P2RY14, P4HA2,
PALLD, PALM2AKAP2, PALMD, PAMR1, PAQR6, PARP4, PBXIP1, PCSK1, PCSK5, PDE8A, PDGFC, PDGFD, PDGFRL, PDP1, PDZD2, PEA15, PEPD, PER1, PER3, PGRMC1, PHF11, PID1, PIEZO1, PIGK, PIK3IP1,
PINK1, PIP4K2A, PLA2G4A, PLAAT3, PLAT, PLCG2, PLEC, PLEKHA4, PLEKHB1, PLEKHF2, PLEKHO2, PLK2, PLLP, PLP1, PLPBP, PLPP1, PLPP3, PLS3, PLSCR1, PLSCR4, PLXND1, PMP2, PMP22, POLR2L, PON2,
PPCS, PPFIBP1, PPP1R12B, PPP1R1A, PPP2CB, PPP2R5A, PPT1, PPT2, PRCP, PRELP, PRKCH, PRNP, PROS1, PRR13, PRR5, PRRG1, PRSS23, PSAP, PSMB9, PSME1, PTGDS, PTGER4, PTGS1, PTPRC, PTPRE,
PTPRZ1, PUDP, PURA, PXDC1, PXN, PYGL, PYHIN1, QKI, RAB11FIP5, RAB13, RAB20, RAB21, RAB22A, RAB29, RAB2A, RAB31, RAB7A, RAB9A, RABGAP1L, RAC1, RALB, RALBP1, RAMP3, RAP1A, RARRES2,
RASL12, RASSF2, RB1, RBMS1, RCAN1, RCAN2, RCN3, RDX, RECK, REEP5, RELN, RER1, RGL1, RHBDF1, RHOC, RHOG, RHOQ, RIN2, RIT1, RNASE1, RNASE4, RNASE6, RNF13, RNF130, RNF6,
RPS6KA1, RPS6KA3, RRAGC, RRAS, RRBP1, RREB1, RUBCN, S100A10, S100A4, S100A6, S100B, SAMHD1, SASH1, SASH3, SAV1, SBSPON, SCCPDH, SCD, SCN7A, SCP2, SCPEP1, SDC3, SDC4, SDCBP, SDF4,
SDHD, SEC22B, SEC62, SEL1L, SELENOP, SELENOT, SELENOW, SELP, SELPLG, SEMA3B, SEMA3C, SEMA3G, SERINC1, SERINC3, SERPINA3, SERPINB1, SERPINB9, SERPING1, SERPINI1, SERTAD2, SFRP4, SFRP5, SGCE, SGMS1, SH3BGRL,
SH3BGRL3, SHFL, SHOC2, SIGIRR, SLC15A3, SLC2A10, SLC30A1, SLCO1C1, SLCO2A1, SLCO2B1, SLIT2, SLK, SMARCA2, SMOX, SNAP23, SNCA, SNCG, SNX10, SNX13, SNX3, SORBS1, SOS2, SOWAHC, SOX10, SOX13,
SOX9, SP100, SP110, SPARC, SPARCL1, SPATA6, SPHK1, SPON2, SPRY1, SPTBN1, SPTLC1, SPTSSA, SQOR, SRPRA, SRPX, SRPX2, SSPN, ST6GALNAC2, STAB1, STARD13, STAT6, STK10, STK3, STOM, STON1,
STON1-GTF2A1L, STXBP3, SUCLG2, SWAP70, SYDE1, SYNGR1, SYNM, SYNPO, SYPL1, TAB2, TACC1, TANK, TAP1, TAPBP, TAX1BP3, TBC1D15, TBC1D9B, TCEAL1, TCEAL9, TCF7L1, TCFL5, TCIM, TDRD7, TENT5A, TFAP2A,
TFE3, TFPI, TGFB1I1, TGFBR2, TGFBR3, TGOLN2, THBS4, TIGAR, TIMP3, TJP1, TLE1, TLN1, TMBIM1, TMC6, TMED10, TMED5, TMEM109, TMEM140, TMEM176A, TMEM176B, TMEM184B, TMEM248, TMEM267, TMEM47, TMEM50B,
TMEM9B, TMOD2, TNFAIP6, TNFRSF12A, TNFRSF1A, TNFSF10, TNS1, TNS2, TNS3, TNXA, TNXB, TOB2, TOGARAM1, TOR1AIP1, TPCN1, TPD52L1, TPP1, TPPP3, TPT1, TPT1P8, TRAM1, TRAM2, TRAPPC3, TRIM38, TRIM8,
TRIP10, TRIP6, TSPAN8, TXNIP, UBA7, UBR2, UFL1, UGCG, UGP2, USP25, USP8, UTRN, UTS2, VAMP1, VAMP3, VAMP5, VCL, VGLL3, VIM, VIP, VPS13D, VWA5A, WARS1, WBP4, WFDC1,
WIPF1, WIPI1, WLS, WWP1, WWTR1, YBX3, ZCCHC24, ZDHHC7, ZEB2, ZFP36L1, ZFP36L2, ZMAT3, ZMYM6, ZMYND11, ZNF106
